Organism: Homo sapiens
Source: DrugCentral

Targets (4):
- ESR2 (estrogen receptor 2): modulator; mechanism of action; nuclear hormone receptor
- PTPN1 (protein tyrosine phosphatase non-receptor type 1): pIC50 4.2; enzyme
- PTPN11 (protein tyrosine phosphatase non-receptor type 11): pKd 5.08; enzyme
- PTPN6 (protein tyrosine phosphatase non-receptor type 6): pIC50 4.39; enzyme

Compound: estramustine phosphate
